# TG(22:2(13Z,16Z)/22:2(13Z,16Z)/22:2(13Z,16Z))

Organism: Homo sapiens
Source: Harmonizome dataset HMDB Metabolites of Enzymes
Set type: metabolite
Association: protein-metabolite associations by manual literature curation
Measurement: association by literature curation

Genes (34):
- APOA1 (apolipoprotein A1)
- APOA4 (apolipoprotein A4)
- APOA5 (apolipoprotein A5)
- APOB (apolipoprotein B)
- APOC3 (apolipoprotein C3)
- APOE (apolipoprotein E)
- CD36 (CD36 molecule (CD36 blood group))
- CEL (carboxyl ester lipase)
- CES1 (carboxylesterase 1)
- CETP (cholesteryl ester transfer protein)
- CPT1A (carnitine palmitoyltransferase 1A)
- CPT1B (carnitine palmitoyltransferase 1B)
- CPT2 (carnitine palmitoyltransferase 2)
- DGAT1 (diacylglycerol O-acyltransferase 1)
- DGAT2 (diacylglycerol O-acyltransferase 2)
- LIPA (lipase A, lysosomal acid type)
- LIPC (lipase C, hepatic type)
- LIPE (lipase E, hormone sensitive type)
- LIPF (lipase F, gastric type)
- LIPG (lipase G, endothelial type)
- LPL (lipoprotein lipase)
- MGLL (monoglyceride lipase)
- MOGAT1 (monoacylglycerol O-acyltransferase 1)
- MOGAT2 (monoacylglycerol O-acyltransferase 2)
- MOGAT3 (monoacylglycerol O-acyltransferase 3)
- MTTP (microsomal triglyceride transfer protein)
- P4HB (prolyl 4-hydroxylase subunit beta)
- PLB1 (phospholipase B1)
- PNLIP (pancreatic lipase)
- PNLIPRP1 (pancreatic lipase related protein 1)
- PNLIPRP2 (pancreatic lipase related protein 2 (gene/pseudogene))
- PNPLA3 (patatin like domain 3, 1-acylglycerol-3-phosphate O-acyltransferase)
- PNPLA4 (patatin like domain 4, phospholipase and triacylglycerol lipase)
- SLC27A1 (solute carrier family 27 member 1)

Link: http://www.hmdb.ca/metabolites/HMDB54541
